TOMM22 (Homo sapiens): relations recorded in curated interaction databases

TOMM22 interacts with AAR2 (BioGRID) [PMID 28515276]; ABCC2 (BioGRID) [PMID 22939629]; ABCD3 (IntAct/BioGRID) [PMID 29568061]; ACBD5 (IntAct/BioGRID) [PMID 29568061, 34079125]; ACTB (BioGRID) [PMID 31536960]; AFG3L2 (IntAct/BioGRID) [PMID 29568061]; AIFM1 (IntAct/BioGRID) [PMID 29568061, 34079125]; AKAP1 (IntAct/BioGRID) [PMID 29568061, 34079125]; ALDH3A2 (IntAct/BioGRID) [PMID 29568061]; ANAPC2 (BioGRID) [PMID 34079125]; ANPEP (BioGRID) [PMID 34709727]; AQP3 (BioGRID) [PMID 33961781]; AQP6 (IntAct/BioGRID) [PMID 32296183]; ARF4 (IntAct/BioGRID) [PMID 29568061, 35844135]; ARHGAP36 (BioGRID) [PMID 32203420]; ARHGAP9 (IntAct/BioGRID) [PMID 32203420]; ARL1 (BioGRID) [PMID 35844135]; ARL10 (BioGRID) [PMID 35844135]; ARMCX2 (IntAct/BioGRID) [PMID 29568061]; ARMCX3 (IntAct/BioGRID) [PMID 29568061]; ATP1A1 (BioGRID) [PMID 31536960]; ATP1A3 (BioGRID) [PMID 33961781]; ATP5F1B (BioGRID) [PMID 22939629, 31536960]; ATP5F1C (IntAct/BioGRID) [PMID 29568061, 31536960]; ATP5F1D (IntAct/BioGRID) [PMID 29568061].
TOMM22 interacts with ATP5PB (BioGRID) [PMID 26344197]; ATP5PD (IntAct/BioGRID) [PMID 29568061]; ATP5PF (IntAct/BioGRID) [PMID 29568061]; ATP5PO (IntAct/BioGRID) [PMID 29568061]; ATP6V0D1 (BioGRID) [PMID 31536960]; ATPAF1 (IntAct/BioGRID) [PMID 29568061]; BAX (BioGRID) [PMID 17635912]; BCL2L13 (IntAct/BioGRID) [PMID 29568061]; BSG (BioGRID) [PMID 34709727]; C1orf198 (IntAct/BioGRID) [PMID 29568061]; C9orf72 (IntAct/BioGRID) [PMID 29568061]; CALR (BioGRID) [PMID 31536960]; CDCA3 (IntAct/BioGRID) [PMID 29568061]; CFTR (IntAct) [PMID 36012204]; CHCHD3 (IntAct/BioGRID) [PMID 29568061]; CIT (BioGRID) [PMID 31586073]; CKAP4 (IntAct/BioGRID) [PMID 29568061]; CLEC4E (BioGRID) [PMID 34709727]; CLPX (IntAct/BioGRID) [PMID 29568061]; CLTC (BioGRID) [PMID 26344197]; COL10A1 (BioGRID) [PMID 33961781]; COQ9 (BioGRID) [PMID 27499296]; CORO1C (BioGRID) [PMID 31536960]; COX14 (IntAct/BioGRID) [PMID 29568061]; COX4I1 (BioGRID) [PMID 31536960].
TOMM22 interacts with COX7A2 (BioGRID) [PMID 31536960]; COX7A2L (BioGRID) [PMID 31536960]; COX7C (BioGRID) [PMID 31536960]; CRYBG3 (IntAct/BioGRID) [PMID 29568061]; CTDSP1 (BioGRID) [PMID 33961781]; CTSL (BioGRID) [PMID 34709727]; CTSS (BioGRID) [PMID 34709727]; CYB5R3 (BioGRID) [PMID 35271311]; CYC1 (BioGRID) [PMID 31536960]; DCTN2 (BioGRID) [PMID 34079125]; DDOST (BioGRID) [PMID 31536960]; DDRGK1 (BioGRID) [PMID 32807901]; DDX11 (IntAct/BioGRID) [PMID 28514442, 33961781]; DDX19A (IntAct/BioGRID) [PMID 29568061]; DHFR2 (BioGRID) [PMID 34079125]; DIABLO (BioGRID) [PMID 35941108]; DIO2 (BioGRID) [PMID 31536960]; DLST (IntAct/BioGRID) [PMID 29128334]; DNAH8 (BioGRID) [PMID 31536960]; DNAJC10 (BioGRID) [PMID 31536960]; DNAJC11 (BioGRID) [PMID 31536960]; DNM1L (IntAct/BioGRID) [PMID 29568061]; DPM1 (IntAct/BioGRID) [PMID 29568061]; DPP4 (BioGRID) [PMID 34709727]; DST (IntAct/BioGRID) [PMID 29568061].
TOMM22 interacts with DUSP21 (BioGRID) [PMID 27432908]; DYNC1LI1 (IntAct/BioGRID) [PMID 29568061]; ECH1 (IntAct/BioGRID) [PMID 29568061]; EEF1D (BioGRID) [PMID 31536960]; EGFR (BioGRID) [PMID 24797263]; EGLN3 (BioGRID) [PMID 26972000]; EHBP1 (IntAct/BioGRID) [PMID 29568061]; EHD1 (BioGRID) [PMID 26344197]; EIF2S2 (IntAct/BioGRID) [PMID 29568061]; EIF4ENIF1 (IntAct/BioGRID) [PMID 29568061]; ELAVL1 (BioGRID) [PMID 19322201]; EMD (IntAct/BioGRID) [PMID 29568061]; ERGIC3 (BioGRID) [PMID 31536960]; ESR1 (IntAct/BioGRID) [PMID 31527615]; ESR2 (BioGRID) [PMID 29509190]; EWSR1 (BioGRID) [PMID 24999758]; EXD2 (IntAct/BioGRID) [PMID 29568061]; EXTL3 (BioGRID) [PMID 33961781]; FAF2 (IntAct/BioGRID) [PMID 22119785]; FAM118B (BioGRID) [PMID 33961781]; FAM3C (BioGRID) [PMID 22939629]; FAXC (BioGRID) [PMID 33961781]; FBXL19 (IntAct/BioGRID) [PMID 24981860]; FEM1B (IntAct/BioGRID) [PMID 28514442]; FFAR1 (BioGRID) [PMID 33961781].
TOMM22 interacts with FKBP8 (IntAct/BioGRID) [PMID 22939629, 29568061]; FOXF2 (BioGRID) [PMID 33961781]; FOXRED1 (BioGRID) [PMID 25678554]; GBA1LP (BioGRID) [PMID 33961781]; GLIPR1L2 (BioGRID) [PMID 31536960]; GNAI2 (BioGRID) [PMID 31536960]; GOLGA3 (IntAct/BioGRID) [PMID 29568061]; GP5 (BioGRID) [PMID 33961781]; GRPEL1 (IntAct/BioGRID) [PMID 29568061]; HADHA (IntAct/BioGRID) [PMID 29568061]; HAGH (IntAct/BioGRID) [PMID 29568061]; HGS (BioGRID) [PMID 31536960]; HK1 (IntAct/BioGRID) [PMID 29568061]; HK2 (IntAct/BioGRID) [PMID 29568061]; HLA-B (BioGRID) [PMID 33961781]; HNF4A (BIND) [PMID 14988562]; HNRNPC (BioGRID) [PMID 31536960]; HNRNPD (BioGRID) [PMID 31536960]; HNRNPR (BioGRID) [PMID 22939629]; HRAS (IntAct) [PMID 30194290]; HSD17B10 (BioGRID) [PMID 25591737]; HSD17B12 (BioGRID) [PMID 26344197]; HSD3B7 (BioGRID) [PMID 34079125]; HSDL1 (IntAct/BioGRID) [PMID 28514442]; HSP90B1 (BioGRID) [PMID 31536960].
TOMM22 interacts with HSPA1L (BioGRID) [PMID 22939629]; HSPA8 (HPRD) [PMID 15644312]; HTT (IntAct) [PMID 32814053]; HUWE1 (IntAct/BioGRID) [PMID 29568061]; IFITM1 (BioGRID) [PMID 34709727]; ILF2 (BioGRID) [PMID 22939629]; ILF3 (BioGRID) [PMID 22939629]; ILK (IntAct/BioGRID) [PMID 25852190]; IMMT (IntAct/BioGRID) [PMID 29568061, 31536960]; INF2 (IntAct/BioGRID) [PMID 29568061]; INTS5 (IntAct/BioGRID) [PMID 28514442, 33961781]; JUN (IntAct) [PMID 25609649]; KARS1 (IntAct/BioGRID) [PMID 29568061]; KCTD12 (BioGRID) [PMID 28869606]; KRAS (IntAct/BioGRID) [PMID 30194290]; KRTAP5-9 (IntAct/BioGRID) [PMID 25416956]; LAMP2 (IntAct) [PMID 32814053]; LAMTOR1 (BioGRID) [PMID 34079125]; LAMTOR3 (BioGRID) [PMID 22939629]; LARP4 (IntAct/BioGRID) [PMID 29568061]; LCK (BioGRID) [PMID 34079125]; LGALS9 (BioGRID) [PMID 31995728]; LMBR1L (BioGRID) [PMID 31073040]; LMTK3 (IntAct/BioGRID) [PMID 35384245]; LRRC25 (BioGRID) [PMID 33961781].
TOMM22 interacts with LRRC59 (BioGRID) [PMID 31536960]; LRRK2 (IntAct) [PMID 31046837]; LTK (IntAct/BioGRID) [PMID 35384245]; M6PR (BioGRID) [PMID 31536960]; MAGED2 (IntAct/BioGRID) [PMID 29568061]; MAP2K1 (IntAct/BioGRID) [PMID 31980649]; MAPT (IntAct) [PMID 35063084]; MARCKS (BioGRID) [PMID 34079125]; MAVS (IntAct/BioGRID) [PMID 29568061]; MERTK (IntAct/BioGRID) [PMID 35384245]; MFF (IntAct/BioGRID) [PMID 29568061]; MFN1 (IntAct/BioGRID) [PMID 28514442, 33961781]; MFSD4A (BioGRID) [PMID 33961781]; MGARP (BioGRID) [PMID 33961781]; MGST3 (IntAct/BioGRID) [PMID 29568061, 31536960]; MIGA1 (IntAct/BioGRID) [PMID 29568061]; MKI67 (IntAct/BioGRID) [PMID 26949251]; MT-CO2 (BioGRID) [PMID 31536960]; MTARC2 (IntAct/BioGRID) [PMID 29568061]; MTCH1 (BioGRID) [PMID 26344197]; MTCH2 (BioGRID) [PMID 26344197]; MTFR1 (IntAct/BioGRID) [PMID 29568061]; MTFR2 (IntAct/BioGRID) [PMID 29568061]; MTG2 (IntAct/BioGRID) [PMID 28514442, 33961781]; MTX1 (BioGRID) [PMID 31536960].
TOMM22 interacts with MTX2 (IntAct/BioGRID) [PMID 29568061]; MTX3 (IntAct/BioGRID) [PMID 29568061]; MYL12A (BioGRID) [PMID 31536960]; MYO19 (IntAct/BioGRID) [PMID 29568061]; NCBP1 (IntAct) [PMID 32960270]; NDUFA12 (BioGRID) [PMID 22939629]; NDUFA8 (BioGRID) [PMID 31536960]; NDUFA9 (BioGRID) [PMID 31536960]; NDUFS1 (BioGRID) [PMID 31536960]; NDUFS2 (BioGRID) [PMID 31536960]; NDUFS3 (BioGRID) [PMID 31536960]; NDUFS5 (BioGRID) [PMID 31536960]; NDUFS7 (BioGRID) [PMID 31536960]; NDUFS8 (BioGRID) [PMID 31536960]; NDUFV1 (BioGRID) [PMID 31536960]; NECAB1 (BioGRID) [PMID 31536960]; NECTIN2 (BioGRID) [PMID 31536960]; NFKB1 (IntAct) [PMID 25609649]; NGEF (BioGRID) [PMID 32203420]; NIPSNAP1 (BioGRID) [PMID 31536960]; NME3 (IntAct/BioGRID) [PMID 29568061]; NR2C2 (BioGRID) [PMID 30463901]; NRAS (IntAct) [PMID 30194290]; NRP1 (BioGRID) [PMID 34709727]; NSF (IntAct/BioGRID) [PMID 29568061].
TOMM22 interacts with NTNG1 (BioGRID) [PMID 33961781]; NUP205 (IntAct/BioGRID) [PMID 29568061]; NUP93 (IntAct/BioGRID) [PMID 29568061]; OCIAD1 (IntAct/BioGRID) [PMID 29568061, 32877691]; OGDH (BioGRID) [PMID 31536960]; OTUB1 (IntAct/BioGRID) [PMID 26752685]; P2RY2 (BioGRID) [PMID 33961781]; P2RY8 (BioGRID) [PMID 33961781]; P4HA1 (IntAct/BioGRID) [PMID 29568061]; PANX1 (BioGRID) [PMID 34079125]; PCCB (BioGRID) [PMID 31536960]; PCDHB15 (IntAct/BioGRID) [PMID 26496610]; PDHA1 (IntAct/BioGRID) [PMID 26344197, 29128334, 31536960]; PDHB (BioGRID) [PMID 31536960]; PEX14 (IntAct/BioGRID) [PMID 29568061]; PEX5 (IntAct/BioGRID) [PMID 29568061]; PGRMC2 (BioGRID) [PMID 31536960]; PHB1 (BioGRID) [PMID 27025967, 31536960]; PHB2 (BioGRID) [PMID 31536960, 34079125]; PHLDA3 (IntAct) [PMID 17353931]; PINK1 (BioGRID) [PMID 22280891]; PLEKHA4 (BioGRID) [PMID 31091453]; PLGRKT (IntAct/BioGRID) [PMID 29568061]; PLOD1 (BioGRID) [PMID 31536960]; PLOD3 (BioGRID) [PMID 31536960].
TOMM22 interacts with PLPPR2 (BioGRID) [PMID 33961781]; PLXNA4 (BioGRID) [PMID 31536960]; POLR2C (BioGRID) [PMID 34079125]; POTEF (BioGRID) [PMID 31536960]; PPM1F (IntAct/BioGRID) [PMID 29568061]; PPP2R1A (BioGRID) [PMID 26344197]; PRC1 (BioGRID) [PMID 31586073]; PRKACA (IntAct/BioGRID) [PMID 29568061]; PRKAR2A (IntAct/BioGRID) [PMID 29568061]; PRKAR2B (IntAct/BioGRID) [PMID 29568061]; PRKD1 (IntAct/BioGRID) [PMID 31980649]; PRKN (BioGRID) [PMID 23503661]; PROM1 (BioGRID) [PMID 31536960]; PRPH (BioGRID) [PMID 34079125]; PSEN1 (BioGRID) [PMID 31536960]; PTMA (BioGRID) [PMID 31536960]; PTP4A3 (IntAct) [PMID 17353931]; PTPN1 (IntAct/BioGRID) [PMID 29568061]; PTPN11 (IntAct) [PMID 35384245]; PXMP2 (BioGRID) [PMID 34079125]; RAB1B (IntAct/BioGRID) [PMID 29568061]; RAB39B (IntAct/BioGRID) [PMID 28514442, 33961781]; RAB5C (BioGRID) [PMID 34079125]; RAB5IF (BioGRID) [PMID 31536960]; RAB6A (IntAct/BioGRID) [PMID 29568061].
TOMM22 interacts with RAB7A (BioGRID) [PMID 29360040]; RAD51D (IntAct/BioGRID) [PMID 28514442, 33961781]; RBM39 (BioGRID) [PMID 28302793]; RCBTB1 (BioGRID) [PMID 31536960]; RHOT2 (IntAct/BioGRID) [PMID 29568061]; RMDN3 (IntAct/BioGRID) [PMID 29568061]; ROR1 (IntAct/BioGRID) [PMID 35384245]; RPL11 (BioGRID) [PMID 35073964]; RPLP0P6 (BioGRID) [PMID 31536960]; RPN1 (BioGRID) [PMID 31536960]; RPN2 (IntAct/BioGRID) [PMID 29568061, 31536960]; RPS10 (BioGRID) [PMID 26344197]; RRBP1 (IntAct/BioGRID) [PMID 29568061]; RRP1B (IntAct/BioGRID) [PMID 29568061]; S1PR4 (BioGRID) [PMID 33961781]; SAMM50 (IntAct/BioGRID) [PMID 22939629, 29568061, 34037656]; SCAMP2 (BioGRID) [PMID 31536960]; SCARB2 (BioGRID) [PMID 31536960]; SCCPDH (BioGRID) [PMID 31536960]; SCO1 (IntAct/BioGRID) [PMID 29568061]; SCYL2 (IntAct/BioGRID) [PMID 29568061]; SEC11C (IntAct/BioGRID) [PMID 28514442, 33961781]; SEC16A (IntAct/BioGRID) [PMID 29568061]; SFXN1 (IntAct/BioGRID) [PMID 29568061, 34079125]; SFXN3 (IntAct/BioGRID) [PMID 22939629, 28514442, 33961781].
TOMM22 interacts with SH3GLB1 (IntAct) [PMID 32814053]; SHLD3 (IntAct) [PMID 29656893]; SIPA1L2 (BioGRID) [PMID 33961781]; SLC16A1 (IntAct/BioGRID) [PMID 29568061]; SLC16A11 (IntAct) [PMID 28666119]; SLC1A1 (BioGRID) [PMID 33961781]; SLC25A24 (IntAct/BioGRID) [PMID 28514442, 33961781]; SLC25A3 (BioGRID) [PMID 26344197]; SLC25A46 (IntAct/BioGRID) [PMID 29568061]; SLC25A6 (IntAct/BioGRID) [PMID 28514442]; SLC2A1 (BioGRID) [PMID 33961781]; SLC35B2 (IntAct/BioGRID) [PMID 28514442, 33961781]; SLC7A5 (IntAct/BioGRID) [PMID 29568061]; SMCR8 (IntAct/BioGRID) [PMID 29568061]; SND1 (BioGRID) [PMID 22939629]; SNRPA1 (BioGRID) [PMID 22939629]; SOAT1 (IntAct/BioGRID) [PMID 29128334]; SPCS1 (BioGRID) [PMID 33961781]; SPCS2 (IntAct/BioGRID) [PMID 28514442]; SPHK1 (BioGRID) [PMID 33961781]; SPRTN (BioGRID) [PMID 33567341]; SPTAN1 (BioGRID) [PMID 31536960]; SRARP (BioGRID) [PMID 31536960]; SSR3 (BioGRID) [PMID 26344197]; SSR4 (BioGRID) [PMID 26344197].
TOMM22 interacts with STARD3NL (BioGRID) [PMID 31536960]; STBD1 (IntAct/BioGRID) [PMID 29568061]; STK39 (IntAct/BioGRID) [PMID 28514442, 33961781]; STOM (IntAct/BioGRID) [PMID 27173435]; STON2 (BioGRID) [PMID 31536960]; STX3 (BioGRID) [PMID 31536960]; SYAP1 (IntAct/BioGRID) [PMID 29568061]; SYNJ2BP (BioGRID) [PMID 31536960]; SYPL1 (BioGRID) [PMID 31536960]; SYT6 (BioGRID) [PMID 33961781]; TACC1 (IntAct/BioGRID) [PMID 29568061]; TAF1 (BIND) [PMID 12808131]; TBC1D32 (BioGRID) [PMID 32060556]; TDRKH (IntAct/BioGRID) [PMID 29568061]; TECR (BioGRID) [PMID 26344197]; TECTB (BioGRID) [PMID 33961781]; TENT4B (BioGRID) [PMID 26496610]; TFRC (BioGRID) [PMID 31536960]; THY1 (BioGRID) [PMID 31536960]; TIMM29 (IntAct/BioGRID) [PMID 28514442]; TIPARP (BioGRID) [PMID 35439318]; TMED9 (BioGRID) [PMID 31536960]; TMEM184A (BioGRID) [PMID 33961781]; TMPRSS11B (BioGRID) [PMID 33961781, 34709727]; TMPRSS2 (BioGRID) [PMID 34709727].
TOMM22 interacts with TMPRSS4 (BioGRID) [PMID 34709727]; TMX4 (BioGRID) [PMID 31536960]; TOMM20 (IntAct/BioGRID/HPRD) [PMID 10980201, 10982837, 15644312, 22939629, 27280685, 29568061 and 1 more]; TOMM40 (IntAct/BioGRID/HPRD) [PMID 10980201, 12198123, 15644312, 17635912, 22280891, 22939629 and 3 more]; TOMM40L (IntAct/BioGRID) [PMID 28514442, 33961781]; TOMM5 (BioGRID) [PMID 31536960]; TOMM6 (BioGRID) [PMID 33961781]; TOMM7 (IntAct/BioGRID/HPRD) [PMID 12198123, 22939629]; TOMM70 (IntAct/BioGRID/HPRD) [PMID 15644312, 22939629, 29568061]; TOP3B (BioGRID) [PMID 34709727]; TRAK1 (IntAct/BioGRID) [PMID 29568061]; TRAK2 (IntAct/BioGRID) [PMID 29568061]; TRIM23 (BioGRID) [PMID 35844135]; TRIM28 (BioGRID) [PMID 29955894]; TRIM67 (BioGRID) [PMID 36215168]; TTC1 (IntAct/BioGRID) [PMID 29568061]; TUBA1A (BioGRID) [PMID 31536960]; TUBA4A (IntAct/BioGRID) [PMID 28514442, 34079125]; TUBB3 (IntAct/BioGRID) [PMID 28514442]; TXN2 (BioGRID) [PMID 22939629]; UBE2O (BioGRID) [PMID 36273042]; UBXN4 (IntAct/BioGRID) [PMID 29568061]; UFL1 (BioGRID) [PMID 32807901]; UQCRC1 (BioGRID) [PMID 31536960]; UQCRC2 (BioGRID) [PMID 26344197, 31536960].
TOMM22 interacts with UQCRQ (BioGRID) [PMID 26344197, 31536960]; USP30 (IntAct/BioGRID) [PMID 25739811, 29568061]; VAPB (IntAct/BioGRID) [PMID 29568061]; VAV1 (BioGRID) [PMID 32203420]; VDAC1 (IntAct/BioGRID/HPRD) [PMID 15644312, 29128334]; VDAC3 (BioGRID) [PMID 26344197, 31536960]; VPS13A (IntAct/BioGRID) [PMID 29568061]; VPS13D (IntAct/BioGRID) [PMID 29568061]; VPS33A (BioGRID) [PMID 29778605]; WDR41 (IntAct/BioGRID) [PMID 29568061]; WIF1 (BioGRID) [PMID 33961781]; XRCC3 (IntAct/BioGRID) [PMID 26496610, 28514442, 33961781]; ZC3HAV1 (IntAct/BioGRID) [PMID 29568061]; ZNF782 (BioGRID) [PMID 31536960].
TOMM22 is in a complex with HSD3B2 (CORUM) [PMID 21930695]; OTC (CORUM) [PMID 10982837]; TIMM23 (CORUM) [PMID 21930695]; TIMM50 (CORUM) [PMID 21930695]; TOMM20 (IntAct/CORUM) [PMID 10982837, 14681455, 18331822]; TOMM40 (IntAct/CORUM) [PMID 12198123, 14681455, 18331822]; TOMM5 (IntAct/CORUM) [PMID 14681455, 18331822]; TOMM6 (IntAct/CORUM) [PMID 14681455, 18331822]; TOMM7 (IntAct/CORUM) [PMID 12198123, 14681455, 18331822]; TOMM70 (IntAct/CORUM) [PMID 14681455, 18331822].